endodermal sinus tumor
Homo sapiens, Harmonizome dataset DISEASES Text-mining Gene-Disease Association Evidence Scores

A germ cell cancer that has_material_basis_in cells that line the yolk sac of the embryo. (Human Disease Ontology, DOID_1911)

Set type: disease
Association: gene-disease associations from automated text-mining of biomedical literature
Measurement: association by text-mining

Genes (18):
AFP CSH1 CSH2 PSG9 TF TFPI2 ALPG ALPP ALPL DSP CEBPB PADI4 PAX2 ALB TTR MSLN PAX8 PIDD1
